# autosomal dominant distal hereditary motor neuronopathy 9

Organism: Xenopus tropicalis
Source: Alliance of Genome Resources disease annotations
Evidence codes: IEA electronic annotation

An autosomal domiant distal hereditary motor neuronopathy that is characterized by juvenile onset of slowly progressive distal muscle weakness and atrophy affecting both the lower and upper limbs that has material basis in heterozygous mutation in the WARS gene on 14q32.2.

Associated genes (1):
- wars1 (tryptophanyl-tRNA synthetase 1): implicated via orthology, IEA based on WARS1 (Hsa)

Identifier: DOID:0111212
Synonyms: DHMN9; distal hereditary motor neuronopathy type 9; distal hereditary motor neuronopathy type IX; distal hereditary motor neuropathy type IX; HMN9; HMND9
Parent terms: is a autosomal dominant distal hereditary motor neuronopathy
